carbamoyl-phosphate synthase (ammonia) activity
Danio rerio, Gene Ontology annotations

Catalysis of the reaction: 2 ATP + hydrogencarbonate + NH4+ = 2 ADP + carbamoyl phosphate + 2 H+ + phosphate.

Identifier: GO:0004087
Synonyms: carbamoyl phosphate synthase (ammonia) activity
Parent terms: is a ligase activity, forming carbon-nitrogen bonds
Aspect: molecular function
Evidence codes: IEA electronic annotation; IMP mutant phenotype

Genes annotated directly (2):
- cps1 (carbamoyl-phosphate synthase 1, mitochondrial): enables, IMP PMID:23576614; IEA
- cad (carbamoyl-phosphate synthetase 2, aspartate transcarbamylase, and dihydroorotase): enables, IEA
